Organism: Danio rerio
Source: Gene Ontology annotations
Aspect: biological process
Evidence codes: IBA biological aspect of ancestor; IEA electronic annotation

Genes annotated directly (1):
- kif2c (kinesin family member 2C): involved in, IEA

Genes annotated directly: involved in, IBA (5):
katnb1, nckap5l, stmn2a, stmn3, stmnd1

GO term: microtubule depolymerization
The removal of tubulin heterodimers from one or both ends of a microtubule.
Identifier: GO:0007019
Synonyms: microtubule disassembly; microtubule shortening
Parent terms: is a microtubule polymerization or depolymerization; is a protein depolymerization; is a supramolecular fiber organization
